rRNA (guanine-N7)-methylation
Mus musculus, Gene Ontology annotations

The addition of a methyl group to the N7 atom in the base portion of a guanine nucleotide residue in an rRNA molecule.

Identifier: GO:0070476
Parent terms: is a RNA (guanine-N7)-methylation; is a rRNA base methylation
Aspect: biological process
Evidence codes: IEA electronic annotation; ISO sequence orthology; ISS sequence or structural similarity

Genes annotated directly (2):
- Bud23 (BUD23, rRNA methyltransferase and ribosome maturation factor): involved in, IEA; ISS; ISO
- Trmt112 (tRNA methyltransferase 11-2): involved in, ISS; IEA; ISO
